SUA7
Saccharomyces cerevisiae, Enrichr library PPI Hub Proteins

Set type: proteins that physically interact with the named protein or belong to its complex
Resource: http://amp.pharm.mssm.edu/X2K

Genes (146):
- ADD37 (Add37p)
- ADE3 (trifunctional formate-tetrahydrofolate ligase/methenyltetrahydrofolate cyclohydrolase/methylenetetrahydrofolate dehydrogenase ADE3)
- ALD5 (aldehyde dehydrogenase (NAD(P)(+)) ALD5)
- ARL3 (Arf family GTPase ARL3)
- ARP3 (actin-related protein 3)
- ATP14 (F1F0 ATP synthase subunit h)
- ATP20 (F1F0 ATP synthase subunit g)
- ATX2 (Mn(2+) transporter ATX2)
- BCD1 (Bcd1p)
- BCY1 (cAMP-dependent protein kinase regulatory subunit BCY1)
- BRE1 (E3 ubiquitin-protein ligase BRE1)
- BUD3 (Bud3p)
- CAF40 (CCR4-NOT core subunit CAF40)
- CAT2 (carnitine O-acetyltransferase CAT2)
- CBT1 (Cbt1p)
- CCT4 (chaperonin-containing T-complex subunit CCT4)
- CDC21 (thymidylate synthase)
- COQ9 (ubiquinone biosynthesis protein COQ9)
- CYC2 (oxidoreductase)
- DBP5 (ATP-dependent RNA helicase DBP5)
- DED1 (DEAD-box ATP-dependent RNA helicase DED1)
- ECM4 (S-glutathionyl-(chloro)hydroquinone reductase)
- EPS1 (protein disulfide isomerase EPS1)
- ESS1 (peptidylprolyl isomerase ESS1)
- FRE7 (putative ferric-chelate reductase)
- FRM2 (type II nitroreductase)
- FSF1 (Fsf1p)
- GCD10 (tRNA 1-methyladenosine methyltransferase subunit GCD10)
- GLC3 (1,4-alpha-glucan branching enzyme)
- GLT1 (glutamate synthase (NADH))
- GRX7 (glutathione-disulfide reductase GRX7)
- HIF1 (Hif1p)
- HSC82 (Hsp90 family chaperone HSC82)
- HSP42 (heat shock protein HSP42)
- HSP82 (Hsp90 family chaperone HSP82)
- HTB1 (histone H2B)
- IES1 (Ies1p)
- IMD3 (IMP dehydrogenase IMD3)
- IST2 (Ist2p)
- LRE1 (Lre1p)
- MDY2 (Mdy2p)
- MED6 (mediator complex subunit MED6)
- MED8 (RNA polymerase II mediator complex subunit MED8)
- MPM1 (Mpm1p)
- MRPL24 (mitochondrial 54S ribosomal protein bL28m MRPL24)
- MSY1 (tyrosine--tRNA ligase MSY1)
- NAS6 (Nas6p)
- NBA1 (Nba1p)
- NBP1 (Nbp1p)
- NCA2 (Nca2p)
- NGG1 (histone acetyltransferase NGG1)
- NIP1 (translation initiation factor eIF3 core subunit c)
- OCT1 (metalloendopeptidase)
- OST6 (dolichyl-diphosphooligosaccharide--protein glycotransferase)
- OXA1 (membrane insertase OXA1)
- PAB1 (polyadenylate-binding protein)
- PAU12 (seripauperin PAU12)
- PBI2 (Pbi2p)
- PEX11 (Pex11p)
- PEX29 (Pex29p)
- PPN1 (endopolyphosphatase)
- PRT1 (translation initiation factor eIF3 core subunit b)
- PRY1 (sterol-binding protein)
- PSF2 (DNA replication protein PSF2)
- RFT1 (glycolipid translocation protein)
- RIB2 (bifunctional DRAP deaminase/tRNA pseudouridine synthase RIB2)
- RIM1 (Rim1p)
- RLF2 (Rlf2p)
- RNR3 (ribonucleotide-diphosphate reductase subunit RNR3)
- RPB5 (DNA-directed RNA polymerase core subunit RPB5)
- RPG1 (translation initiation factor eIF3 core subunit a)
- RPL11A (60S ribosomal protein uL5 RPL11A)
- RPL13B (60S ribosomal protein eL13 RPL13B)
- RPL14B (60S ribosomal protein eL14 RPL14B)
- RPL16A (60S ribosomal protein uL13 RPL16A)
- RPL17B (60S ribosomal protein uL22 RPL17B)
- RPL18A (60S ribosomal protein eL18 RPL18A)
- RPL1A (60S ribosomal protein uL1 RPL1A)
- RPL20A (60S ribosomal protein eL20 RPL20A)
- RPL24A (60S ribosomal protein eL24 RPL24A)
- RPL25 (60S ribosomal protein uL23 RPL25)
- RPL26B (60S ribosomal protein uL24 RPL26B)
- RPL28 (60S ribosomal protein uL15 RPL28)
- RPL2A (60S ribosomal protein uL2 RPL2A)
- RPL30 (60S ribosomal protein eL30 RPL30)
- RPL33A (60S ribosomal protein eL33 RPL33A)
- RPL36B (60S ribosomal protein eL36 RPL36B)
- RPL38 (60S ribosomal protein eL38 RPL38)
- RPL4A (60S ribosomal protein uL4 RPL4A)
- RPL4B (60S ribosomal protein uL4 RPL4B)
- RPL7A (60S ribosomal protein uL30 RPL7A)
- RPL8A (60S ribosomal protein eL8 RPL8A)
- RPP0 (60S ribosomal protein uL10 RPP0)
- RPP1A (ribosomal protein P1 RPP1A)
- RPS11A (40S ribosomal protein uS17 RPS11A)
- RPS14A (40S ribosomal protein uS11 RPS14A)
- RPS16A (40S ribosomal protein uS9 RPS16A)
- RPS17A (40S ribosomal protein eS17 RPS17A)
- RPS18A (40S ribosomal protein uS13 RPS18A)
- RPS1B (40S ribosomal protein eS1 RPS1B)
- RPS24A (40S ribosomal protein eS24 RPS24A)
- RPS4A (40S ribosomal protein eS4 RPS4A)
- RPS6A (40S ribosomal protein eS6 RPS6A)
- RPS7B (40S ribosomal protein eS7 RPS7B)
- RPS8A (40S ribosomal protein eS8 RPS8A)
- RPS9A (40S ribosomal protein uS4 RPS9A)
- RRF1 (Rrf1p)
- RSB1 (phospholipid-translocating ATPase RSB1)
- RTT102 (Rtt102p)
- SAE3 (Sae3p)
- SAP30 (Sap30p)
- SCW10 (putative family 17 glucosidase)
- SEC62 (Sec63 complex subunit SEC62)
- SEC65 (RNA-binding signal recognition particle subunit SEC65)
- SLP1 (Slp1p)
- SNF8 (ESCRT-II subunit protein SNF8)
- SPC97 (gamma-tubulin-complex subunit SPC97)
- SPT20 (Spt20p)
- SRO7 (Rab GTPase-binding protein SRO7)
- SSA1 (Hsp70 family ATPase SSA1)
- SSA2 (Hsp70 family chaperone SSA2)
- SSA3 (Hsp70 family ATPase SSA3)
- SSB1 (Hsp70 family ATPase SSB1)
- SSB2 (Hsp70 family ATPase SSB2)
- SSE1 (adenyl-nucleotide exchange factor SSE1)
- SSE2 (adenyl-nucleotide exchange factor SSE2)
- SSQ1 (Hsp70 family ATPase SSQ1)
- STU2 (Stu2p)
- SUA7 (transcription factor SUA7)
- SWD3 (Swd3p)
- TAF2 (transcription initiation factor TFIID subunit TAF2)
- TEF1 (translation elongation factor EF-1 alpha)
- TEL2 (Tel2p)
- TFC7 (transcription factor TFIIIC subunit TFC7)
- TFG2 (transcription factor IIF subunit TFG2)
- TIF34 (translation initiation factor eIF3 subunit i)
- TIF35 (translation initiation factor eIF3 core subunit g)
- TIF5 (translation initiation factor eIF5)
- TIP20 (Tip20p)
- TOM6 (Tom6p)
- TUB2 (beta-tubulin)
- UBA3 (NEDD8-activating protein UBA3)
- URA2 (bifunctional carbamoylphosphate synthetase/aspartate transcarbamylase)
- VMA2 (H(+)-transporting V1 sector ATPase subunit B)
- YNG1 (Yng1p)
- YPT1 (Rab family GTPase YPT1)
